GO term: glycine-tRNA ligase activity
Species: Schizosaccharomyces pombe
Database: Gene Ontology annotations
Description: Catalysis of the reaction: ATP + glycine + tRNA(Gly) = AMP + diphosphate + glycyl-tRNA(Gly).
Identifier: GO:0004820
Synonyms: glycyl-tRNA synthetase activity
Parent terms: is a aminoacyl-tRNA ligase activity
Aspect: molecular function
Evidence codes: IBA biological aspect of ancestor; IEA electronic annotation; IGI genetic interaction; ISS sequence or structural similarity

Genes annotated directly (1):
- grs1 (glycine--tRNA (Gly) ligase Grs1): enables, IGI with SGD:S000000325 PMID:10874035; IEA; ISS; IBA
